Organism: Xenopus laevis
Source: Alliance of Genome Resources disease annotations
Evidence codes: IEA electronic annotation

Associated genes (2):
- traf3.S (TNF receptor associated factor 3 S homeolog): implicated via orthology, IEA based on TRAF3 (Hsa)
- traf3.L (TNF receptor associated factor 3 L homeolog): implicated via orthology, IEA based on TRAF3 (Hsa)

Disease: immunodeficiency 132B
A primary immunodeficiency disease that is characterized by recurrent upper and lower respiratory infections caused by various pathogens beginning in childhood, B-cell lymphoid hyperplasia, and dysregulation of T-cell subsets and function and that has material basis in heterozygous loss-of-function mutation in the TRAF3 gene on chromosome 14q32.
Identifier: DOID:0061097
Synonyms: IMD132B
Parent terms: is a autosomal dominant disease; is a primary immunodeficiency disease
